GO term: leukocyte migration involved in immune response
Species: Mus musculus
Database: Gene Ontology annotations
Description: The movement of a leukocyte within or between different tissues and organs of the body as part of an immune response.
Identifier: GO:0002522
Synonyms: immune cell migration during immune response; immune cell trafficking during immune response; leucocyte migration during immune response; leucocyte trafficking during immune response; leukocyte trafficking during immune response
Parent terms: is a immune effector process; is a leukocyte migration; part of immune response
Aspect: biological process
Evidence codes: IMP mutant phenotype; ISO sequence orthology

Genes annotated directly (3):
- Cxcr2 (C-X-C motif chemokine receptor 2): involved in, ISO
- Fut7 (fucosyltransferase 7): acts upstream of or within, IMP (results in movement of induced T-regulatory cell) PMID:18573908
- Plec (plectin): involved in, IMP PMID:16344482
